Phenotype: ventral nucleus of ventral telencephalon
Species: Danio rerio
Database: ZFIN single-gene phenotypes, by affected structure or process
Description: Periventricular nucleus which lies rostral to the anterior commissure of the ventral telencephalon. From Neuroanatomy of the Zebrafish Brain.
Identifier: ZFA:0000456
Synonyms: area ventralis telencephali, nucleus ventralis; ventral nucleus of V
Parent terms: is a periventricular nucleus of ventral telencephalon
Aspect: zebrafish anatomy

Genes whose perturbation gives this phenotype (1):
- ankk1 (ankyrin repeat and kinase domain containing 1): (decreased distribution) ankk1<qm3/qm3> (TU) ZDB-PUB-220226-24
